# NAD-dependent protein biotinidase activity

Organism: Rattus norvegicus
Source: Gene Ontology annotations
Aspect: molecular function
Evidence codes: IEA electronic annotation; ISO sequence orthology

Catalysis of the reaction: H2O + N6-biotinyl-L-lysyl-[protein] + NAD+ = 2''-O-biotinyl-ADP-D-ribose + L-lysyl-[protein] + nicotinamide.

Genes annotated directly (1):
- Sirt4 (sirtuin 4): enables, IEA; ISO

Identifier: GO:0106420
Parent terms: is a acyltransferase activity, transferring groups other than amino-acyl groups
